# GRIA3

Organism: Homo sapiens
Source: Enrichr library BioPlex 2017
Set type: proteins that physically interact with the named protein or belong to its complex
Resource: http://bioplex.hms.harvard.edu/

Genes (15):
ALG9, CCPG1, CLTCL1, DIPK1A, DNAJB9, EIF2AK3, GLB1L2, GLRB, GRIA4, HECTD4, HLA-F, LMF2, METAP2, SEMA4F, TMPPE
